Transcription factor: TIGD2 (tigger transposable element derived 2)
Species: Homo sapiens
Database: ChEA3, GTEx co-expression library
Content: the 300 genes whose expression follows the factor's most closely across GTEx samples

Co-expressed genes (300):
XYLB, STEAP3, SEPHS2, SLC38A4, LBX2, EVA1A, ATF5, SERPINF2, SHMT2, GGCX, ITIH1, F9, MASP2, NAGS, TFR2, CYP8B1, A1CF, C8A, A1BG, ABCG8, CPB2, SMLR1, PROC, ANGPTL3, ABCC6,
AGXT, ANG, CFHR2, FUOM, ASGR1, C8B, F7, VTN, PLGLA, KNG1, APCS, SERPINC1, MAT1A, CPS1, APOH, F2, HAO1, ASGR2, ALDH8A1, SLC2A2, SLC17A9, HABP2, APOA2, GCKR, C8G,
ABCG5, CPN2, ORM2, NAT2, EHHADH, SLC27A5, C5, ITIH2, HPX, HISLA, F11, PAH, CYP2C9, CA5A, LIPC, AMBP, SLC22A9, PLG, F12, MST1, SERPIND1, APOM, LINC02027, APOA5, DNAJC25,
CYP2E1, PON1, SHMT1, C3P1, SLC22A1, ASL, APOC4, SPRYD4, SAA4, KMO, F13B, MBL2, TDO2, HMGCL, CYP4F2, SLC25A47, DECR2, PON3, ACOT12, HPD, SERPINA6, PLA2G12B, BAAT, LINC02428, GLTPD2,
RDH16, HRG, GYS2, NR1I3, CYP2D6, LINC02037, AGMO, SLC17A2, ADH6, APOC3, DPYS, AKR1C4, ABCC2, PLGLB2, KDM8, AHSG, GCGR, ABCC6P1, LINC02362, C4BPB, APOC2, AFM, CLDN14, GLYCTK, SLC16A13,
DNAJC22, PIPOX, INHBC, SLC28A1, TTPA, SLC22A7, C9, ABCB4, SERPINA10, SLC22A25, TTPAL, ACSM2B, GC, SLC27A2, HSD17B6, SLC25A13, AMDHD1, AZGP1P1, SLC35D1, IGFALS, ITIH4, SLC13A5, SLCO1B1, SCP2, HGD,
G6PC1, LBX2-AS1, EXOC3L4, ACSM2A, LINC01831, TMPRSS6, HGFAC, UGT2B4, GLYATL1, FMO3, MIA2, SERPINA11, CFHR4, KLKB1, DMGDH, FAM99B, APOF, SERPINA7, GBP7, LPAL2, DMRTA1, ACSM5, LINC02499, HS3ST3B1, CYP4F3,
DHTKD1, RTP3, PUS10, MPLKIP, NPC1L1, COLEC10, ALB, HNF4A-AS1, CFHR1, ACMSD, INHBE, UPB1, TGDS, SLC26A1, CFHR3, TTC38, HAO2, NUGGC, ZNF684, RBP4, LINC01558, ST6GAL1, HSD11B1, TM4SF4, KHK,
TMEM220, TAT, CIAO2A, MMAA, DEPDC7, SARDH, SLCO1B3, CYP2C8, MOCOS, CYP2C18, TMEM220-AS1, APOB, LPA, SLC10A1, SLC31A1, GOLT1A, LECT2, APOC1, PGLYRP2, SPP2, ARID3C, HSP90B2P, CYP4A22, ADH1A, AKR1D1,
C4BPA, SIGMAR1, ACADSB, TTC36, UROC1, HPN, TMEM82, ITIH3, OTC, CFHR5, CYP4A11, HP, LEAP2, NR1H4, RIPPLY1, CYP2D7, ADH4, ORM1, CYP4F11, APOA1, MMACHC, AFMID, HNF1A, IGSF23, SLC2A10,
SEPSECS, PROZ, GLDC, LINC00939, FTCD, GCHFR, C2, LINC00870, HULC, UGT2B10, PNPO, SLC25A15, DBH-AS1, FETUB, THPO, PKLR, TM4SF5, LINC01018, MTHFS, MIR621, MLXIPL, LINC01909, PANK1, CFI, SEC14L4,
SLC38A3, CYP2A6, GRHPR, TTR, ABCB11, NR1I2, LMAN1, PCK2, DHODH, TMEM176A, LINC02484, UGT2B15, ADRA1A, ARMC6, DCPS, FBP1, PECR, TTC39C, LINC01370, MINPP1, MTHFD1, DCXR, PRAP1, HAAO, DDTL
